InterPro Domains 2019
Organism: Homo sapiens
Source: Enrichr
Each entry lists genes whose proteins contain a domain or belong to a family.

Transmembrane protein TMEM132, N-terminal: TMEM132E, TMEM132D, TMEM132A, TMEM132C, TMEM132B
Transmembrane protein family 132, middle domain: TMEM132E, TMEM132D, TMEM132A, TMEM132C, TMEM132B
Tubby, C-terminal: TUB, TULP4, TULP3, TULP2, TULP1
U2A'/phosphoprotein 32 family A, C-terminal: ANP32B, PPP1R7, ANP32A, CEP72, SNRPA1, DNAAF11, CFAP410
UMA domain: UMAD1, UBAP1, MVB12B, MVB12A, UBAP1L
UPA domain: UNC5B, UNC5C, UNC5CL, UNC5A, UNC5D
Ulp1 protease family, C-terminal catalytic domain: SENP7, SENP8, SENP5, SENP6, SENP3, SENP1, SENP2
V-ATPase proteolipid subunit C-like domain: ATP6V0C, ATP6V0B, ATP5MC3, ATP5MC1, ATP5MC2
VPS10: SORT1, SORCS2, SORCS1, SORL1, SORCS3
VWA N-terminal: CACNA2D2, CACHD1, CACNA2D1, CACNA2D4, CACNA2D3
Vacuolar protein sorting-associated protein 13, N-terminal domain: BLTP3B, VPS13D, VPS13B, ATG2B, VPS13C, ATG2A, BLTP3A, VPS13A
Vicinal oxygen chelate (VOC) domain: MCEE, GLOD4, GLOD5, GLO1, HPD, HPDL
Villin headpiece: ABLIM1, ABLIM2, SVIL, DMTN, ABLIM3, AVIL, VILL, VIL1
Voltage-dependent L-type calcium channel, IQ-associated domain: CACNA1A, CACNA1S, CACNA1C, CACNA1B, CACNA1E, CACNA1D, CACNA1F
Voltage-dependent calcium channel, alpha-1 subunit, IQ domain: CACNA1A, CACNA1S, CACNA1C, CACNA1B, CACNA1E, CACNA1D, CACNA1F
Voltage-gated Na+ ion channel, cytoplasmic domain: SCN9A, SCN8A, SCN5A, SCN3A, SCN1A, SCN2A
Vps4 oligomerisation, C-terminal: SPAST, VCP, VPS4A, VPS4B, KATNAL1, FIGNL1, FIGN
W2 domain: EIF2B5, EIF5, EIF4G1, BZW2, BZW1, EIF4G3, EIF4G2
WASH1, WAHD domain: WASH6P, WASH4P, WASH3P, WASH2P, WASHC1
WHEP-TRS domain: WARS1, MARS1, HARS1, EPRS1, GARS1
WHIM2 domain: BPTF, BAZ2A, BAZ2B, BAZ1A, BAZ1B
WxxW domain: CEMIP, MUC2, MUC5B, CILP2, CILP, MUC5AC
XPG N-terminal: GEN1, FEN1, EXO1, ERCC5, ASTE1
YTH domain: YTHDF1, YTHDF2, YTHDF3, YTHDC1, YTHDC2
Yip1 domain: YIPF1, YIPF2, YIPF4, YIPF5, YIPF6, YIPF7
Yippee domain: YPEL2, YPEL1, YPEL5, YPEL4, YPEL3
Yippee/Mis18/Cereblon: MIS18A, CRBN, YPEL2, YPEL1, OIP5, YPEL5, YPEL4, YPEL3
Zinc finger, A20-type: ZFAND5, RABGEF1, ZFAND6, OTUD7B, TNFAIP3, ZFAND3, OTUD7A
Zinc finger, AN1-type: ZFAND5, ZFAND2A, ZFAND4, ZFAND2B, ZFAND6, ZFAND1, IGHMBP2, ZFAND3
Zinc finger, C5HC2-type: KDM5B, KDM5C, KDM5D, JARID2, KDM5A
Zinc finger, CW-type: ZCWPW2, MORC4, KDM1B, ZCWPW1, MORC2, MORC3, MORC1
Zinc finger, FCS-type: PHC1, L3MBTL2, PHC3, PHC2, MBTD1
Zinc finger, GRF-type: NEIL3, ERI2, APEX2, TOP3A, ZGRF1, TTF2, ZCCHC4
Zinc finger, HIT-type: ZNHIT1, ZNHIT3, ZNHIT2, DDX59, ZNHIT6, INO80B
Zinc finger, MIZ-type: PIAS4, ZMIZ1, ZMIZ2, NSMCE2, PIAS1, PIAS3, PIAS2
Zinc finger, MYM-type: ZMYM1, ZMYM2, ZMYM3, ZMYM4, ZMYM5, ZMYM6
Zinc finger, Rad18-type putative: POLK, RAD18, SPRTN, WRNIP1, FAN1
Zinc finger, Sec23/Sec24-type: SEC24A, SEC23B, SEC24C, SEC24B, SEC23A, SEC24D
Zinc finger, TFIIS-type: POLR1H, TCEA3, TCEA2, TCEA1, POLR2I, POLR3K
Zinc finger, UBR-type: UBR7, UBR5, UBR4, UBR3, UBR2, UBR1, FBXO11
